Set: parvicellular interstitial nucleus of the posterior commissure
Species: Mus musculus (genes given as human orthologs)
Database: Harmonizome dataset Allen Brain Atlas Adult Mouse Brain Tissue Gene Expression Profiles
Set type: tissue
Association: gene-tissue associations by differential expression of gene across tissues
Measurement: gene expression by in situ hybridization

High expression (805):
TMEM107, BPIFA3, ADH4, C2orf81, RASSF1, USH2A, AKNAD1, KCNK15, ZNF606, COLEC10, ACP7, PDE6B, ADAMTS3, HOATZ, IFT122, ZFYVE16, COL15A1, SCRT2, LRG1, MSL3, NR0B1, SCG5, SLC15A4, FXYD3, MZT1,
AGXT2, PLAU, RSPH14, PAX3, LEFTY2, SUCLG2, SLC34A3, PPP1R3D, RFX7, SPMAP1, OR1J1, OPLAH, CHEK2, ZNF467, CNTRL, TRIM55, PPIL4, GPR55, TSKU, RHBG, NOS2, ACTN2, GDF5, TST, LOC730159,
NADK, TM4SF1, CSF1, TRIM8, LRR1, ZBBX, SUPT4H1, NBAS, AGTRAP, HAAO, NHLRC3, HARBI1, DOP1A, TNFSF8, PRSS45P, HP, NRN1L, CREBZF, PCDHGB7, POFUT1, PPP1R27, C9orf40, ULK4, FHAD1, RPL27,
NLRC5, SPP2, TAF4B, DRC9, NANOG, COL11A2, ZNF354B, CD83, GP1BB, GPR179, MDH1B, AMN1, SPACA9, ANKUB1, GRIN2D, TMTC4, PADI4, TTC16, NFATC3, SPAG8, CR2, PKD2L2, SPA17, CXorf66, DNAI3,
RSAD2, COL16A1, AHCTF1, OR2B11, SLC25A43, ATP13A1, SERPINA10, GPC5, ATG2B, PDE6C, BCL2A1, CA3, MAP10, ABCC4, C4orf46, SLC10A2, ZNF804B, ARRDC3, TDRD1, TRIM21, RDH10, FAM221A, UGDH, ODAD2, NR2C2,
CHRNA3, UBAP2, SLC67A1, RIIAD1, TTC29, PRDX6, ZNF23, MAP1S, EIF2B3, GHRH, AXDND1, YWHAG, ACVRL1, TPH1, CCDC60, REG1B, KMT2E, CLNK, CERS3, TMEM39B, MOCOS, ARHGAP19, PPARGC1B, HEXIM2, STK3,
ALOXE3, FZD6, NRG3, PPP2R3A, MYO15A, STOML3, ERICH6B, VPS52, CFAP141, CR1L, VPS18, GPALPP1, C1orf162, ANKRD44, SPEF2, OR11H6, PRKX, FOXC1, NADK2, PCDHGB3, WWTR1, SEBOX, NFKB2, ZMYND10, NAP1L3,
SPMIP8, SPDEF, IDUA, RAB31, LPAR5, DNAH6, ABCA13, MORC3, ST8SIA6, KMT5B, MID2, CMA1, ADAMTS15, USP53, CDH24, P2RY6, CDC23, CCDC187, NKAIN3, SLC24A1, AGRN, NECAP1, CFAP52, VAMP4, TMPO,
RWDD3, MRPS24, LAMP3, TFAP2C, ALDH4A1, CNMD, USP40, DOP1B, SLCO1B3, FSIP1, PCDH18, RPGRIP1L, RAC2, MAB21L1, TEX11, ZNF780A, NUDT11, ZFP28, CDC25C, DNASE1, OR6N1, CD109, CD69, CSTF2, CEP112,
PNMA5, GYS2, KLK12, CLEC1B, SYK, SLC7A11, FAM169A, POR, IFITM3, MASTL, KRTCAP3, BDH2, SPIN4, IDS, SETX, GALNT7, FLNC, DYNC2I1, CDHR4, EQTN, GZMK, PPT2, ZBTB7B, EPHB3, NCR1,
SAMD11, OBI1, IQUB, LSG1, CHCHD4, H2AC15, CCR10, TMED1, PCDHGB4, EBPL, MRC1, GMNC, TMEM170A, GPR35, PHLPP2, B3GNT1, OSR2, GALNT6, DYDC1, GREM2, MBOAT7, ICE2, TTC7A, TRIM10, CHCHD1,
INMT, LRRC18, AKAP14, EPGN, CIB2, BCL10, CCIN, PCGF5, LRFN3, PRR18, PKIB, GSPT2, CFH, C8orf82, CLEC4G, TBC1D21, LCN9, SFT2D1, NRIP2, ZAP70, HTR4, CLPTM1, RBPMS2, IQCF1, ZBTB2,
KIF27, KRT75, UBXN2A, AGO3, STPG4, CCR2, PDXK, PCED1B, LOC100505767, RBPMS, CRELD2, PDIA2, YARS2, KBTBD4, MAGEB5, DKK2, ZNF496, SLC2A9, TEX47, ARMC3, BMP4, WFDC1, OPALIN, QPCTL, PPA2,
AMTN, MTRFR, PDS5A, TSPAN6, SPAG6, ZFP64, IGFALS, CYP4F22, ZFP92, CECR2, TMEM67, RLN3, UGT2A2, SUCO, SNAPC2, TYK2, HMBS, SLC5A8, RNF224, ASL, SERPINF2, RTKN, HIPK1, ANAPC5, GPR141,
CABCOCO1, DEF8, PATZ1, ADGRD1, TAAR9, PCDHGB6, MRM2, TRMT13, ZSCAN26, SEPTIN12, TMEM216, SACK1D, LCTL, KYAT1, MIX23, NOVA1, TEKT3, FRMD4A, SNX30, ZNF91, NMRAL1, TBCD, NT5DC2, DDX3X, VRK2,
ANKRD23, HACD4, GPRC5A, AK4, PHKG1, SCGN, ALDOB, PSMG3, TBX22, SLC38A10, DYNC2LI1, SS18, DMAC2L, LRRC34, DGAT1, ZNF648, CGRRF1, ETV4, PRODH2, DCTN4, TMEM126A, SLC2A2, C11orf65, PLEK, SLC13A2,
BACE1, MYBL1, ZWINT, LYPD5, DNAI1, CD36, NUP133, PSD4, RHBDL2, METTL21C, DERL1, OR10Q1, IBA57, CFAP65, UGT2A1, CPLX3, ACMSD, RFC1, DUSP11, HPF1, SERPINB12, RXFP2, ART1, POU4F1, AXIN2,
ERICH3, ACKR3, IFIT1, MEX3D, AGGF1, MTX2, SLC17A4, MXD1, PKP1, ARRB2, UGT2B7, SLC35E3, TNFRSF14, VAX2, TCEANC, VMO1, C11orf68, MEIG1, MRGPRD, ZNF226, USF3, CMKLR2, SMYD3, PTCHD1, ENKUR,
CRAMP1, ZNF692, CCL25, POT1, JADE2, CCSER1, PPM1N, NDC1, EPCIP, LTAP1, CASKIN1, MIA, USP31, TFAP2B, EDDM3B, RD3, CCDC27, TNFSF13, MAU2, NUP214, NECTIN2, OVCH2, LRRCC1, UGT8, KXD1,
OR56A4, RPL13, PNLIPRP1, LAMC3, FKBP10, MFSD1, GABPB2, GABPB1, CLEC4A, ELMO3, PFDN5, ZBTB11, APOB, PLOD1, SMNDC1, ZNF407, HNRNPF, LIMS2, CLCN7, SLC5A9, NAGLU, CPB1, GPR156, IL10, SLC8A3,
NME5, PAMR1, GRIK4, TGIF2LX, KISS1R, GPR171, SLC22A23, CSPP1, IL17RE, CEACAM1, CFAP57, RBIS, ZNF280C, ZNF569, C20orf96, TYW1, MSX1, TERB1, TMEM160, SLC30A7, KCND1, TRAF3IP2, CLTRN, ANKRD13D, ASAH1,
GOT1L1, PKD1L2, FAU, UCHL3, SRD5A3, KIAA1328, CCNL1, PRSS35, KLRB1, GTPBP1, TTK, GATAD2A, SSPOP, GAP43, SLC25A29, SP4, SGPL1, RTRAF, CKAP2L, AKR7A2, FRAT1, RPGR, DLGAP5, SLC71A2, ROPN1L,
SLC61A1, SV2A, RFX6, PDCD1LG2, ASB12, TRIP11, TUBGCP3, SLC6A18, ARID4B, ARHGEF10, ICA1L, BCLAF3, SYS1, MINAR2, IFT81, ANKS3, SLC22A17, PATL2, DLL1, THAP4, STAT6, GARIN1B, OR2AG1, CACHD1, EMP2,
SYCE3, MGAT4C, LYG2, TERB2, MUSK, RRM1, CCDC97, MAGEE1, IL13RA2, KRT71, COLGALT1, ESRRB, DCTN1, GPBP1, CLIP1, BNC2, AMBN, L3MBTL1, NTSR2, CUL1, AMHR2, SRI, ARID1B, REST, SNX3,
PHLPP1, DNAJC4, GK, MRRF, PDLIM5, KDM4D, DPP4, DNAI2, BBS9, ATE1, DOC2A, SLC17A6, TMEM54, KLHL41, TMEM247, PEG3, CBX7, MED11, BICC1, SRSF1, TM2D3, PNMA8B, OR5AR1, MORN5, PI4K2B,
EDIL3, ALDOC, TBPL2, DNAH9, BLOC1S4, GPR132, LYPD3, NAALADL2, TTLL9, DUSP10, RP1L1, PLA2G4E, CSTA, ASPA, NOS3, ANG, SENP7, TNNI1, CD46, DRC1, HNF4G, NIPAL2, ADRA2C, PTCHD3, FEZ2,
PLK4, IVD, KLF2, SLC25A41, SLC1A6, ERAP1, ANKRD52, RWDD2A, AGL, CHFR, ID1, DNAJC17, CCER1, PSMG1, USP19, C1QB, OTX2, RPP25, OR9A2, FRAT2, DNAAF19, PKIA, ATXN1, FAM117B, CAPN7,
ITM2B, SLC25A21, DALRD3, PIGP, TTC27, PLB1, ZCCHC18, DGKQ, DNAJC5G, STXBP4, GPA33, PLAAT1, MALL, STK36, NTAN1, TMEM91, BLTP3A, MTHFD1, TXNIP, TMEM185A, COG5, ANKDD1B, RCSD1, RUBCN, BCAR3,
DCLK1, CCDC17, TBC1D25, BMF, SLC16A3, NLRP9, WWP2, ESAM, CYC1, SLC51B, PSME1, ZNF605, RNASE13, HOXA9, PABPN1, SIX5, MUC15, CCR4, CPXM1, SRSF3, BLTP1, MRPL4, TRPA1, HLA-A, TRIM6,
SEPTIN14, FAM161B, SPG7, AMD1, PRPS1L1, NUDT14, DMBX1, SAMD4A, FOXF2, VEZF1, PCDHGB2, ART5, PTGER1, SH2D7, ABCB10, SLC25A18, TSTD2, UNC13D, PTPN14, CHRDL1, WDR33, MAPK8IP3, TELO2, TMEM39A, GUCY2D,
IGFBP3, SPAST, NR0B2, ASIC3, TMBIM1, NEO1, AS3MT, NLRC4, OPHN1, RPL24, TRA2B, COPG1, GSTCD, ZNF277, DDX42, ZNF689, HDAC11, APOH, VWA3A, WDR77, OR52D1, USP9X, ATG9B, FADS1, SLC12A4,
SCAF11, GALR2, OIP5, CFAP157, LOC100130301, CLDN7, FERMT2, HTR2C, SRP72, SMCO1, SGO2, PSME3IP1, GNAT2, SLC6A12, EXT2, CFAP100, CHAT, C8B, CHIT1, ZNF597, MYCBP2, CHD2, TUBGCP5, CDC7, THOC5,
IGSF8, ANPEP, AP3M1, CNPY4, PCDHA10

Low expression (681):
TAL2, DMRT2, NXNL2, THAP7, MYADM, PROZ, RCOR1, MAPKAP1, THYN1, B4GALT2, COQ10B, GCC2, S100A5, KCNV1, PRR16, FHL2, FOXO1, PAK6, SMYD1, NIPA2, CALN1, GGT6, SP8, PKP2, MYO5B,
ADAMTS8, PROCR, STXBP2, CPXCR1, C1orf146, CNDP2, PFKFB4, TIMD4, PRX, CNTD1, ZC3HC1, BRIX1, PGM5, BRMS1, ZDHHC16, STAT5B, MCU, GFY, PDIA5, ST6GALNAC6, ABCA6, MCEE, NQO2, ANTXRL, SLC27A5,
UGT1A1, COL14A1, CRISPLD2, CDH26, ZNF672, SCMH1, DCUN1D3, RNF139, AK9, UGT2B10, CCL21, EGLN2, EVC2, CALU, URB1, ALPL, XKR7, LARP7, ZDHHC4, ZNF148, FPR2, BCL2L13, NCOA2, SH3BGRL, MIEN1,
NCF1, TMEM139, TRIM54, FDXR, FABP4, UBE2Q1, DCBLD1, CCL2, POP5, NLRP10, HNRNPU, RNPEPL1, GEMIN8, STEEP1, SLC12A8, DHDH, NIBAN1, UTS2B, KRT23, TCIM, OAZ2, CHST6, CIP2A, ITIH4, INPP5D,
TPK1, RAB2B, RPS6KB1, SACK1C, NBEAL2, PLXND1, F2, ADORA2B, RAB7B, NIPSNAP3A, FBXL9P, RPTN, DVL2, MCRS1, MAP3K13, HCFC1R1, TMPRSS12, EXOSC6, HENMT1, KLHL42, ACAP1, C17orf58, ZBTB38, RRP36, IAPP,
DNAL1, HDDC2, PFN4, NUAK1, KCNQ4, HOXB5, MRPL12, TUSC2, POMGNT2, TMCO5A, TBX15, CHD1, ANGPTL2, HIRA, SLC3A1, TRH, RUFY4, AMDHD1, GTF2F2, TWSG1, TXK, GSTM5, TMEM62, SF3B3, PDE10A,
C1R, NCSTN, GCM2, ACKR4, XDH, PIPOX, CPAP, GABRP, CDC6, OTOL1, GPN2, C8orf33, TBCK, GBA2, AZIN1, MLEC, MTMR12, SNUPN, ROR2, CACNA1S, GYPC, SIL1, GAPDHS, ZDHHC13, MYO5C,
S100A14, THG1L, CSNK2B, PPP1R3G, ABCA8, UCK2, DSE, IGSF23, TMEM253, RNF167, ITGB1BP2, RAB5IF, ADAD2, STX2, UTF1, OCRL, ZBTB35, KRT24, CCL20, LAMA3, PKD2, TRIM27, SLC28A2, FBXO8, THOP1,
MRPL57, SATB2, HTR7, TRIB2, GPT, TLE4, RILP, RIBC1, TRMT6, SPTLC1, PCDHB1, TMEM213, LCMT1, ADORA1, UBA7, AFM, MISP, PRKCI, ZCCHC4, GDNF, FAM76B, MAJIN, LHX6, NRTN, HTR3B,
INSM1, PEAK1, THRSP, FAM228A, SIPA1L3, TAB2, VCPIP1, ZXDC, TAF1C, PROSER1, PRXL2C, ACOT8, TOMM40L, IER5, URB2, TSPEAR, LSM4, SLAMF7, RBM26, POLD4, PARP12, RUNDC1, TMEM88, IL17RD, OTUB2,
LEO1, GSDMA, CD302, ADRB2, RTL3, RALY, LNX2, CCS, ITGA6, ALG10, FANCM, LMCD1, SLC7A2, CREB3L3, ZCCHC8, MRC2, SCARA5, THBS2, BBLN, MRPL38, SYNRG, LRRC73, ABCC8, MKNK2, BTG3,
TBPL1, HOXC5, HOXC8, MRPS18B, BDKRB2, ZFAT, TCL1A, SNRPB2, GPR34, PDILT, BUD23, ECM1, YJU2B, CASP3, SLC35G1, VAMP7, GTF2H1, MRPL53, GASK1B, C19orf25, TMEM120A, CNTF, SLC16A14, TCAF2, ROR1,
KLHL12, FAM171A2, HPSE, ARHGEF9, UNC119B, RHEBL1, NAT10, ADAMTS17, RNF40, PARP14, TMUB1, SLC25A51, USP13, ARHGEF18, ATP23, PHPT1, KCNMB2, CCDC166, CYTL1, FBXL8, BNIP1, TGS1, CCDC14, TNFRSF8, UBE2E1,
SLC25A45, VPS4A, COMMD9, MANBAL, TMEM167B, PHF5A, SCAMP4, EPC2, DHX40, SARS2, PRPH, MOB1B, SPACA1, CREM, HTRA1, OR11L1, CLIP4, FGFR1OP2, CSTF1, SH3TC2, ACSM3, SLC39A6, METTL5, ZNF770, STARD3,
F13B, ATF6, NOL11, CAD, SORBS2, SMC6, DGLUCY, FBP1, PPP1R9B, AHSG, TSPAN31, MFAP1, PODN, PEBP4, PLPP6, USP15, MPLKIP, ELOVL3, SERTAD1, MTMR2, ANKLE2, PHLDA2, NABP2, GRAMD1B, FBRS,
STK38L, FLJ22184, COL20A1, CENPN, OCEL1, PRR14L, GTF3C4, CMKLR1, XPA, PCDHAC1, PRDX4, ETFDH, RBM46, SERINC3, LRRK2, PSMB7, POLR3GL, PCDHGC5, C5orf47, APLF, LUC7L, CD177, IKBKG, FCMR, PTPN22,
GSTM4, KPLCE, HAT1, S1PR4, RECQL, JMJD4, GATA4, CAV2, SCP2, HYAL3, MAML3, NOL8, SETD7, ZNF711, CLMP, GANC, C1QTNF12, FSTL4, PCLO, EIF6, RCC1L, SLC25A22, TRAT1, FER1L5, SLC25A16,
C12orf56, EIF2AK1, GIP, GATB, MTPN, GGT1, NXNL1, SHISAL2B, GLIS1, EZR, DECR1, OR5I1, LCK, PTPRT, NMRK1, NIFK, CDCP2, FETUB, ZNF627, MYLK4, TNN, ZFC3H1, PYROXD1, EXOC4, PLEKHO1,
MRPL36, HDAC9, CRP, PRRG2, ZNF362, ZFR, BLZF1, FAF1, TLE1, UBE2D2, KLK7, SIGLEC10, PRR3, C17orf67, SERPINB7, ATP6V1G3, MEGF10, NFIA, PPP1R14B, MUC13, SLC25A30, JADE1, ANAPC1, DDX21, RPH3AL,
LCMT2, TOPBP1, ARHGAP25, POF1B, SLC45A2, MEI1, POFUT4, CA5B, ANKRD45, TSLIG3A, GARIN2, PDCD11, WDR73, MARCO, RPL37, NFYB, NIPBL, SERPINA6, CREB3L4, LRRIQ1, SUGT1, MSRB2, TOX4, GPAT2, MRPL52,
PLA2G4D, NSD1, XKR4, RAB3D, CYP4A11, TNNT3, GIT1, MED30, NANOS1, TSGA10IP, GALK1, TRAPPC6A, MED7, MED13L, MEF2D, TATDN1, ACADM, BRPF1, IQCE, FTSJ1, CD226, AOC3, PDHB, ACE2, ERI2,
GXYLT2, TCEAL5, CD3E, SLC16A6, SH2D4B, METRNL, GXYLT1, WDR62, NPHP4, TLE6, DGKH, AP4B1, HOXD3, SENP1, SLC36A3, CCBE1, TXNL4A, RASGRP4, C11orf24, ZNF668, DNMT3L, NLRP6, STEAP1, CXCR5, MORC4,
YIPF6, CCPG1, CIMIP2B, PGD, PSKH1, CIAPIN1, NAF1, CEP164, TMEM143, ADAD1, TOR1B, PLEKHO2, IGF2BP3, YAP1, DLGAP4, USP1, ZKSCAN8, ABCB6, IKZF2, TWF1, SERPINE1, HMG20B, TEAD4, C3orf62, FAAP24,
KRT7, PLET1, ZBTB18, GINS4, TAS2R39, LYPLA2, SLC27A3, TRIM33, STK11IP, CSNK1A1, KMT5C, TEX261, REPS2, RPAIN, B3GNT4, MAIP1, HNRNPH2, SPICE1, WFDC2, OSGIN2, GPATCH1, MFAP4, CEP95, ZNF780B, TRNAU1AP,
FAM135B, ZNF8, ESPNL, COL23A1, AVPR2, SF3B5, CIB3, GTF2A1, FAM149B1, ANGPT4, CHRNE, IL18BP, TTLL8, CHMP2B, CEP290, CFAP298, DAPL1, GCM1, KCNQ3, SI, P4HA2, ATP12A, NHP2, STAB2, SLC35B4,
CCDC8, SALL4, DDAH2, FOSL2, MORC1, KICS2, CFAP299, AGRP, MYBPC2, PCDHB14, SLC17A5, ABHD2, OLFM1, AKAP3, NFU1, IFNA4, NUDT7, SMARCA4, CRTAP, SLC15A5, SYCE2, ACTR2, PIGC, LPO, CRABP2,
NAALADL1, NHEJ1, PRDM15, SLITRK5, APBA2, ANKAR, RUSC1, LRCH4, NEURL1B, BRD2, NFKBIZ, LSM2, PRSS12, ACTRT2, NUDT17, FAM178B, TGM1, PIGN, JPH1, ZG16, TARDBP, IQCC, SYCP1, TMEM140, BUB1B,
CSRNP1, PCDHB11, CAMSAP1, TERT, LUM, DACH1
